Organism: Homo sapiens
Source: Harmonizome
Gene-disease associations curated from genetic association studies

lipid response to rosuvastatin: ABCG2
  disease cluster belonging to disease group metabolic (Genetic Association Database)
c-reactive protein (crp) concentration: CRP
  disease cluster belonging to disease group immune (Genetic Association Database)
auditory evoked potential: SLC6A4
  disease cluster belonging to disease group other (Genetic Association Database)
carcinoma, squamous cell; head and neck neoplasms; lymphatic metastasis; neoplasm recurrence, local: EGFR
  disease cluster belonging to disease group cancer (Genetic Association Database)
adenocarcinoma; carcinoma, small cell; carcinoma, squamous cell; head and neck neoplasms; lung neoplasms: NAT1, NAT2
  disease cluster belonging to disease group cancer (Genetic Association Database)
hearing loss, central: OTOF
bone fractures: COL1A1, LCT
  Breaks in bones. (Experimental Factor Ontology, EFO_0003931)
cardiovascular diseases; obesity: ACP1, APOE, CRP, IL6, OSBPL11, TNF
  disease cluster belonging to disease group cardiovascular (Genetic Association Database)
myocardial infarct; lipoprotein; cerebral infarct: APOA1
  disease cluster belonging to disease group cardiovascular (Genetic Association Database)
gastrointestinal diseases; neutropenia; precursor cell lymphoblastic leukemia-lymphoma: ITPA
  disease cluster belonging to disease group unknown (Genetic Association Database)
hip dislocation, congenital: COL1A1, ESR1, FBN1, GDF5, VDR
left ventricular mass in male athletes: IGF1, IGF1R, MSTN
  disease cluster belonging to disease group other (Genetic Association Database)
obesity; ovarian cancer: DRD2
  disease cluster belonging to disease group cancer (Genetic Association Database)
blood pressure, arterial; nitric oxide production; salt sensitivity: ADD1
  disease cluster belonging to disease group cardiovascular (Genetic Association Database)
treatment response in electroconvulsive therapy: COMT, DRD2
  disease cluster belonging to disease group neurological (Genetic Association Database)
acute lymphocytic leukemia; precursor cell lymphoblastic leukemia-lymphoma; prenatal exposure delayed effects: CYP2E1, GSTT1
  disease cluster belonging to disease group cancer (Genetic Association Database)
serum androgen concentrations: CYP17A1, SRD5A2
  disease cluster belonging to disease group metabolic (Genetic Association Database)
bone density; osteoporosis: AR, BGLAP, CYP17A1, IL10, PLAU, TNF
  disease cluster belonging to disease group metabolic (Genetic Association Database)
melanoma; nevus; nevus, blue; uveal neoplasms: GNA11, GNAQ
  disease cluster belonging to disease group cancer (Genetic Association Database)
albuminuria; diabetic nephropathies; hypertension: HP
  disease cluster belonging to disease group cardiovascular (Genetic Association Database)
chondrosarcoma; osteosarcoma: MTHFR
  disease cluster belonging to disease group unknown (Genetic Association Database)
hypercholesterolemia; drug hypersensitivity: ABCB1, CYP3A4, CYP3A5
  disease cluster belonging to disease group metabolic (Genetic Association Database)
acth-secreting pituitary adenoma; pituitary acth hypersecretion; pituitary neoplasms; recurrence: FGFR4
  disease cluster belonging to disease group cancer (Genetic Association Database)
lung transplant: ABCB1
  disease cluster belonging to disease group other (Genetic Association Database)
occupational diseases; pulmonary disease, chronic obstructive: IL10
  disease cluster belonging to disease group unknown (Genetic Association Database)
arteriosclerosis; complication, cardiovascular pregnancy; pregnancy complications, cardiovascular; thromboembolism; venous thrombosis: F2
  disease cluster belonging to disease group cardiovascular (Genetic Association Database)
diabetes mellitus; obesity: FTO, INSIG2
  disease cluster belonging to disease group metabolic (Genetic Association Database)
liver cancer; nasopharyngeal cancer: EGFR
  disease cluster belonging to disease group cancer (Genetic Association Database)
preeclampsia; hypertension, pregnancy induced: NOS3
  disease cluster belonging to disease group reproduction (Genetic Association Database)
arthritis, juvenile rheumatoid; chronic childhood arthritis; familial mediterranean fever; inflammation: MEFV
  disease cluster belonging to disease group immune (Genetic Association Database)

Collection: GAD Gene-Disease Associations
